Organism: Danio rerio
Source: Gene Ontology annotations
Aspect: molecular function
Evidence codes: IBA biological aspect of ancestor

Genes annotated directly (1):
- calcrlb: enables, IBA

GO term: adrenomedullin receptor activity
Combining with adrenomedullin to initiate a change in cell activity.
Identifier: GO:0001605
Parent terms: is a calcitonin family receptor activity
